Organism: Homo sapiens
Source: Alliance of Genome Resources disease annotations
Evidence codes: IAGP association of genotype and phenotype; IEA electronic annotation; IEP expression pattern

Associated genes (7):
- ABCB7 (ATP binding cassette subfamily B member 7): marker, IEP PMID:18398482
- ALAS2 (5'-aminolevulinate synthase 2): implicated, IAGP PMID:7949148 | implicated via orthology, IEA based on alas2 (Dre)
- CALR (calreticulin): implicated, IAGP PMID:24325359
- HSCB (HscB mitochondrial iron-sulfur cluster cochaperone): implicated via orthology, IEA based on hscb (Dre)
- LARS2 (leucyl-tRNA synthetase 2, mitochondrial): implicated, IAGP
- SLC25A38 (solute carrier family 25 member 38): implicated via orthology, IEA based on HEM25 (Sce)
- TRNT1 (tRNA nucleotidyl transferase 1): implicated via orthology, IEA based on CCA1 (Sce)

Further genes annotated to more specific terms (4):
- YARS2 (tyrosyl-tRNA synthetase 2)
- PUS1 (pseudouridine synthase 1)
- HSPA9 (heat shock protein family A (Hsp70) member 9)
- GLRX5 (glutaredoxin 5)

Disease: sideroblastic anemia
A microcytic anemia where the bone marrow produces ringed sideroblasts rather than healthy red blood cells (erythrocytes).
Identifier: DOID:8955
Synonyms: hypochromic anemia with iron loading; sideroblastic anemias
Parent terms: is a microcytic anemia; is a aplastic anemia; is a Refractory Anemia
Child terms with annotated genes: X-linked sideroblastic anemia with ataxia (1); sideroblastic anemia 1 (1); autosomal recessive pyridoxine-refractory sideroblastic anemia 2 (1); autosomal dominant sideroblastic anemia 4 (1); sideroblastic anemia 5 (1); myopathy, lactic acidosis, and sideroblastic anemia (2); sideroblastic anemia with B-cell immunodeficiency, periodic fevers, and developmental delay (1); autosomal recessive pyridoxine-refractory sideroblastic anemia 3 (1)
